Organism: Homo sapiens
Source: DisGeNET, all sources
Class: Disease or Syndrome

Score 0.3 or more (4):
CYP7B1, TECPR2, PQBP1, PNPLA6

Score 0.1 to 0.3 (1):
PLP1

Score below 0.1, mostly text-mined (5):
- PTHLH (parathyroid hormone like hormone)
- PRDX5 (peroxiredoxin 5)
- PDXP (pyridoxal phosphatase)
- RNF6 (ring finger protein 6)
- GJC2 (gap junction protein gamma 2)

Disease: Hereditary X-Linked Recessive Spastic Paraplegia
UMLS: C0751604
